site of double-strand break
Homo sapiens, Gene Ontology annotations

A region of a chromosome at which a DNA double-strand break has occurred. DNA damage signaling and repair proteins accumulate at the lesion to respond to the damage and repair the DNA to form a continuous DNA helix.

Identifier: GO:0035861
Synonyms: site of DSB
Parent terms: is a site of DNA damage
Aspect: cellular component
Evidence codes: IBA biological aspect of ancestor; IC inferred by curator; IDA direct assay; IEA electronic annotation; IMP mutant phenotype; ISS sequence or structural similarity; NAS non-traceable author statement

Genes annotated directly (91):
- INIP (INTS3 and NABP interacting protein): located in, IDA PMID:19683501
- TP53BP1 (tumor protein p53 binding protein 1): is active in, IDA PMID:22492721; IDA PMID:27153538; IDA PMID:31135337; IDA PMID:32209463; 2 more | located in, IDA PMID:23333306; IDA PMID:23760478; IDA PMID:28241136; IEA
- SMC6 (structural maintenance of chromosomes 6): is active in, IBA | located in, IDA PMID:25931565
- SMARCA5 (SNF2 related chromatin remodeling ATPase 5): is active in, IDA PMID:23911928
- RIF1 (replication timing regulatory factor 1): located in, IDA PMID:28241136; IEA
- SAMHD1 (SAM and HD domain containing deoxynucleoside triphosphate triphosphohydrolase 1): located in, IDA PMID:28834754; IDA PMID:29670289
- DMC1 (DNA meiotic recombinase 1): is active in, IEA
- SHLD2 (shieldin complex subunit 2): is active in, IBA | located in, IDA PMID:29656893; NAS PMID:29656893
- PARP3 (poly(ADP-ribose) polymerase family member 3): is active in, IBA | located in, IDA PMID:21270334; IEA
- SLF2 (SMC5/6 complex localization factor 2): is active in, IBA | located in, IDA PMID:25931565
- RAD17 (RAD17 checkpoint clamp loader component): is active in, IDA PMID:24534091; IBA
- EPC1 (enhancer of polycomb 1): is active in, IDA PMID:27153538
- SMARCAL1 (SNF2 related chromatin remodeling annealing helicase 1): located in, IDA PMID:19793862; IDA PMID:19793863
- AIM2 (absent in melanoma 2): is active in, ISS; IEA
- DGCR8 (DGCR8 microprocessor complex subunit): is active in, IC PMID:15574589
- RAD51 (RAD51 recombinase): is active in, IDA PMID:19303847; IDA PMID:26811421; IDA PMID:27797818; IDA PMID:27941124; 1 more | located in, IDA PMID:24550317
- ZBTB7A (zinc finger and BTB domain containing 7A): colocalizes with, ISS; IEA
- RAD54L (RAD54 like): is active in, IDA PMID:32457312 | located in, IEA
- NABP2 (nucleic acid binding protein 2): located in, IDA PMID:19683501; IEA
- TONSL (tonsoku like, DNA repair protein): is active in, IDA PMID:26527279; IDA PMID:27338793; IDA PMID:29478807
- UFL1 (UFM1 specific ligase 1): located in, IDA PMID:30886146
- STK38 (serine/threonine kinase 38): is active in, IDA PMID:32537488
- SMC5 (structural maintenance of chromosomes 5): located in, IDA PMID:25931565
- MAD2L2 (mitotic arrest deficient 2 like 2): located in, IC PMID:29656893; NAS PMID:29656893
- RNF138 (ring finger protein 138): is active in, IBA | located in, IDA PMID:26502055; IDA PMID:26502057
- RPA2 (replication protein A2): colocalizes with, IDA PMID:21504906
- RNF169 (ring finger protein 169): is active in, IBA | located in, IDA PMID:22492721; IDA PMID:22733822; IDA PMID:22742833
- SMCHD1 (structural maintenance of chromosomes flexible hinge domain containing 1): located in, IDA PMID:24790221; IDA PMID:25294876
- WAS (WASP actin nucleation promoting factor): located in, IDA PMID:29925947
- ASF1A (anti-silencing function 1A histone chaperone): is active in, IDA PMID:29478807
- MDC1 (mediator of DNA damage checkpoint 1): is active in, IDA PMID:16377563; IDA PMID:18411307; IDA PMID:18582474; IDA PMID:18583988; 3 more
- CDKL5 (cyclin dependent kinase like 5): located in, IDA PMID:34605059
- NBN (nibrin): is active in, IDA PMID:16622404; IDA PMID:18411307; IDA PMID:18582474; IDA PMID:18583988; 6 more | located in, IDA PMID:15916964
- DYNLL1 (dynein light chain LC8-type 1): is active in, IDA PMID:37696958
- BRD9 (bromodomain containing 9): is active in, IDA PMID:32457312
- RAD54B (RAD54 homolog B): is active in, IDA PMID:16428451 | located in, IEA
- WRAP53 (WD repeat containing antisense to TP53): located in, IDA PMID:25512560; IDA PMID:26734725; IDA PMID:27715493
- NABP1 (nucleic acid binding protein 1): located in, IDA PMID:19683501; IEA
- IFFO1 (intermediate filament family orphan 1): located in, IDA PMID:31548606
- RBBP8 (RB binding protein 8, endonuclease): is active in, IDA PMID:27814491; IDA PMID:27889449; IDA PMID:31802118; IDA PMID:33836577
- POLQ (DNA polymerase theta): is active in, IDA PMID:37440612; IDA PMID:37674080
- KAT5 (lysine acetyltransferase 5): is active in, IDA PMID:27153538
- ESCO2 (establishment of sister chromatid cohesion N-acetyltransferase 2): located in, IEA
- HELLS (helicase, lymphoid specific): located in, IDA PMID:31802118
- RNF8 (ring finger protein 8): is active in, IBA | located in, IDA PMID:22266820
- INTS3 (integrator complex subunit 3): located in, IDA PMID:19683501
- RNF168 (ring finger protein 168): is active in, IDA PMID:27153538; IBA | located in, IDA PMID:19500350; IDA PMID:21041483
- SHLD1 (shieldin complex subunit 1): is active in, IBA | located in, IDA PMID:29656893; NAS PMID:29656893
- TP53 (tumor protein p53): located in, IEA
- XRCC4 (X-ray repair cross complementing 4): is active in, IDA PMID:26774286; IDA PMID:27437582; IDA PMID:28500754 | located in, IDA PMID:31548606
- SIRT6 (sirtuin 6): is active in, IDA PMID:21680843; IDA PMID:23911928; IDA PMID:27568560; IDA PMID:31995034; 1 more
- PAXX (PAXX non-homologous end joining factor): is active in, IBA | located in, IDA PMID:25670504
- SMARCAD1 (SNF2 related chromatin remodeling ATPase with DExD box 1): located in, IDA PMID:22960744
- MBTD1 (mbt domain containing 1): is active in, IDA PMID:27153538; IDA PMID:32209463
- NHEJ1 (non-homologous end joining factor 1): is active in, IDA PMID:18064046; IDA PMID:18644470; IDA PMID:27437582; IDA PMID:28500754
- HELB (DNA helicase B): located in, IMP PMID:26774285
- CHD1L (chromodomain helicase DNA binding protein 1 like): is active in, IDA PMID:29220652; IDA PMID:29220653
- ATM (ATM serine/threonine kinase): is active in, IDA PMID:26240375
- UIMC1 (ubiquitin interaction motif containing 1): is active in, IDA PMID:22492721; IBA
- APLF (aprataxin and PNKP like factor): is active in, IDA PMID:23689425; IBA | located in, IDA PMID:21211721
- ATF2 (activating transcription factor 2): located in, IDA PMID:15916964; IEA
- VCP (valosin containing protein): located in, IDA PMID:22120668
- FH (fumarate hydratase): located in, IDA PMID:26237645
- PNKP (polynucleotide kinase 3'-phosphatase): is active in, IDA PMID:28453785 | located in, IEA
- H2AX (H2A.X variant histone): is active in, IDA PMID:12419185 | located in, IDA PMID:21270334; IEA
- SETMAR (SET and mariner transposase domain methyltransferase): is active in, IBA | located in, IDA PMID:18263876; IDA PMID:21187428; IMP PMID:22231448
- BRCA2 (BRCA2 DNA repair associated): is active in, IDA PMID:37499663
- SIRT7 (sirtuin 7): located in, IDA PMID:27436229; IEA
- PHF1 (PHD finger protein 1): located in, IDA PMID:23142980
- MRE11 (MRE11 double strand break repair nuclease): is active in, IDA PMID:26240375; IDA PMID:28867292; IDA PMID:36050397; IBA | located in, IDA PMID:15916964; IDA PMID:30612738
- TIMELESS (timeless circadian regulator): located in, IDA PMID:26344098; IDA PMID:30356214
- PRPF19 (pre-mRNA processing factor 19): located in, IDA PMID:18263876
- CYREN (cell cycle regulator of NHEJ): is active in, ISS; IBA; IEA
- TOPBP1 (DNA topoisomerase II binding protein 1): is active in, IDA PMID:26811421; IDA PMID:30898438; IDA PMID:31135337; IDA PMID:35597237; 1 more
- RFWD3 (ring finger and WD repeat domain 3): colocalizes with, IDA PMID:21504906
- CGAS (cyclic GMP-AMP synthase): is active in, IBA | located in, IDA PMID:30356214
- ACTR2 (actin related protein 2): located in, IDA PMID:29925947
- SPO11 (SPO11 initiator of meiotic double strand breaks): is active in, ISS; IEA
- PELI1 (pellino E3 ubiquitin protein ligase 1): is active in, IDA PMID:30952868
- SHLD3 (shieldin complex subunit 3): is active in, IBA | located in, IDA PMID:29656893; NAS PMID:29656893
- HTATSF1 (HIV-1 Tat specific factor 1): is active in, IDA PMID:35597237; IBA
- MMS22L (MMS22 like, DNA repair protein): is active in, IDA PMID:27797818
- RAD18 (RAD18 E3 ubiquitin protein ligase): located in, IDA PMID:25931565
- KDM4D (lysine demethylase 4D): located in, IDA PMID:24550317; IEA
- RAD50 (RAD50 double strand break repair protein): is active in, IDA PMID:16622404; IDA PMID:21757780; IDA PMID:28867292 | located in, IDA PMID:15916964
- SLF1 (SMC5/6 complex localization factor 1): is active in, IBA | located in, IDA PMID:25931565
- RHNO1 (RAD9-HUS1-RAD1 interacting nuclear orphan 1): is active in, IDA PMID:37440612
- RPA1 (replication protein A1): is active in, IDA PMID:35597237
- POLL (DNA polymerase lambda): is active in, IDA PMID:30250067
- PARP1 (poly(ADP-ribose) polymerase 1): is active in, IDA PMID:29234005 | located in, IDA PMID:26344098; IDA PMID:27568560; IDA PMID:30356214
- LMNA (lamin A/C): located in, IDA PMID:31548606

Genes annotated directly: located in, ISS (6):
ARPC1A, ACTR3, ARPC4, ARPC2, ARPC3, ARPC5

Genes annotated directly: is active in, IBA (11):
- DDB1 (damage specific DNA binding protein 1)
- ZGRF1 (zinc finger GRF-type containing 1)
- RPA4 (replication protein A4)
- WDR70 (WD repeat domain 70)
- CNTD1 (cyclin N-terminal domain containing 1)
- HUS1B (HUS1 checkpoint clamp component B)
- HUS1 (HUS1 checkpoint clamp component)
- POLH (DNA polymerase eta)
- REV1 (REV1 DNA directed polymerase)
- RPA3 (replication protein A3)
- RAD52 (RAD52 DNA repair protein)

Complexes and other annotated entities (1):
- Shieldin complex: located in, NAS PMID:29656893
